KCNA7 IDG ionchannel ARCHS4 coexpression
Homo sapiens, Enrichr library ARCHS4 IDG Coexp

Set type: genes whose expression correlates most with the named gene across public RNA-seq samples
Resource: http://amp.pharm.mssm.edu/archs4

Genes (299):
AAMDC, ABRA, AC156455.2, ACTA1, ACTN2, ACTN3, ADPRHL1, ADSS1, AGBL1, AGL, ALPK3, AMPD1, ANKRD2, ANKRD23, ANKRD30B, ANKRD39, AP4S1, APOBEC2, ART1, ART3, ASB10, ASB11, ASB12, ASB15, ASB16,
ASB18, ASB2, ASB4, ASB5, ATP1B4, ATP2A1, BIN1, C10orf71, C2orf92, C4orf36, CA3, CA5A, CACNA1S, CACNB1, CACNG1, CAND2, CAPN3, CASQ1, CATIP, CAV3, CFAP97D1, CFL2, CHRNA10, CHRNB1, CHST12,
CKM, CKMT2, CLCN1, CLIC5, CMB9-22P13.1, CMYA5, COQ10A, COQ8A, CORO6, COX6A2, COX7A1, CRPPA, CSRP3, DAPK2, DBT, DCAF6, DDIT4L, DENND2A, DENND2C, DES, DHRS7C, DUSP13B, DUSP26, DUSP29, ENO3,
EYS, F2RL3, FAM221A, FBP2, FBXO40, FBXO48, FEM1A, FHL1, FHL3, FITM1, FOXL2NB, FSD2, FXYD1, FYCO1, GADL1, GAMT, GFRAL, GNPTG, GRM6, GTF2IRD2, H3P16, HCAR1, HERC2P5, HERC2P8, HHATL,
HJV, HRC, IDI2, INGX, JPH1, JPH2, KBTBD12, KBTBD13, KCNJ11, KCNJ12, KLHL30, KLHL31, KLHL33, KLHL34, KLHL38, KLHL40, KLHL41, LBX1, LDB3, LINC03042, LMCD1, LMOD2, LMOD3, LRRC14B, LRRC2,
LRRC20, LRRC30, LRRC39, LYRM7, MAMSTR, MB, MCF2L2, MDS2, MLIP, MRLN, MRPS17P1, MSS51, MUSTN1, MYADML2, MYBPC1, MYBPC2, MYF6, MYH1, MYH2, MYH7, MYL1, MYL11, MYL2, MYL3, MYLK2,
MYLK3, MYLK4, MYO18B, MYOM1, MYOM2, MYOM3, MYOT, MYOZ1, MYOZ3, MYPN, NEB, NICN1, NMRK2, NOCT, NOS1, NPAP1, NPFFR1, NRAP, NT5C1A, NXPE3, OBSCN, OLA1P3, PATE2, PCBD2, PCDHGA8,
PDE11A, PDE4C, PDE4DIP, PDLIM3, PEBP4, PERM1, PFKFB1, PFKM, PGAM2, PGBD4, PGM1, PHKG1, PKD1L2, PKD2L2, PKIA, PLA2G4C, PLCD4, PLIN5, PLPP7, PPDPFL, PPP1R1A, PPP1R27, PPP1R3A, PPP1R3C, PRKAG3,
PRKN, PROB1, PTGES3L, PTP4A3, PYGM, RBM24, RILPL1, RP1-191J18.65, RP11-2I17.1, RP11-307A17.2, RP11-386I23.1, RP11-451G4.2, RP11-484L7.2, RP11-586D19.1, RP11-766F14.2, RP11-809N15.3, RP13-93L13.2, RP5-1000K24.2, RPL7P3, RPP14, RPS6KA5, RRAGA, RTN2, RYR1, S100A1,
SCN4A, SEMA6C, SENP5, SGCA, SGCG, SH3BGR, SHISA4, SLC25A4, SLC35E3, SLC36A2, SLN, SMCO1, SMPX, SMTNL1, SMTNL2, SMYD1, SNTA1, SPEG, SRL, SRPK3, STAC3, STYXL2, SVIL, SYNPO, SYNPO2L,
SYPL2, TACC2, TBX21, TCAP, TCEA3, TLCD2, TMEM105, TMEM143, TMEM182, TMEM213, TMEM266, TMEM38A, TMEM52, TMOD4, TNNC1, TNNC2, TNNI1, TNNI2, TNNT1, TNNT3, TPM2, TRDN, TRIM54, TRIM63, TRIM7,
TRIM72, TRIM73, TSLIG3C, TSPAN10, TXLNB, UCP3, UNC45B, USHBP1, USP13, VGLL2, WI2-1896O14.1, XIRP2, YIPF7, YWHAQP5, ZBTB25, ZNF26, ZNF396, ZNF506, ZNF556, ZNF570, ZNF713, ZNF774, ZNF793, ZNF969P
